Staphylococcus Five leukocidin toxins (Stap-coc lukF)
Therapeutic Target Database, clinical trial target

Gene: Stap-coc lukF
Synonyms: lukF
Function: Leukocidin causes cytotoxic changes in polymorphonuclear leukocytes. Gamma-hemolysin causes hemolysis in red blood cells.

Drugs by highest clinical status
Phase 2: ASN100 (modulator)
